# genitalia development

Organism: Sus scrofa
Source: Gene Ontology annotations
Aspect: biological process
Evidence codes: IEA electronic annotation; ISS sequence or structural similarity

The process whose specific outcome is the progression of the genitalia over time, from its formation to the mature structure.

Genes annotated directly (1):
- HNF1B (HNF1 homeobox B): involved in, ISS

Genes annotated directly: involved in, IEA (7):
- CHD7 (chromodomain helicase DNA binding protein 7)
- FOXF2 (forkhead box F2)
- NEUROG1 (neurogenin 1)
- PKD1 (polycystin 1, transient receptor potential channel interacting)
- PTPN11 (protein tyrosine phosphatase non-receptor type 11)
- TIFAB (TIFA inhibitor)
- WNT5A (Wnt family member 5A)

Further genes annotated to more specific terms (7):
- LHX1 (LIM homeobox 1)
- LRP2 (LDL receptor related protein 2)
- NIPBL (NIPBL cohesin loading factor)
- NPR2 (natriuretic peptide receptor 2)
- RBP4 (retinol binding protein 4)
- STRA6 (signaling receptor and transporter of retinol STRA6)
- WT1 (WT1 transcription factor)

Identifier: GO:0048806
Synonyms: genital development
Parent terms: is a animal organ development; is a reproductive structure development; part of sex differentiation
Child terms with annotated genes: male genitalia development (1); female genitalia development (5); genitalia morphogenesis (5)
